Organism: Homo sapiens
Source: Harmonizome dataset DisGeNET Gene-Disease Associations
Set type: disease
Association: gene-disease associations curated from genetic association studies
Measurement: genetic association by data aggregation from genome-wide association and other genetic association studies

Genes (536):
SCO2, EID1, TSPO, CDK4, MDM2, ABCC4, SLC52A2, LAMTOR2, CTAG1A, ABCB5, SETDB1, SMAD3, KRIT1, CDK7, CTNNB1, HOXA9, TICAM2, CASP9, SALL4, IGF1R, PRKCD, SMUG1, WNT2, ABCA5, ABCB1,
CD74, PCNA, GBP1, FGF1, ANGPT2, CDH1, PPP1R12C, MUC21, RAN, RPP14, HPGDS, ST14, MCL1, SPG7, CALM1, ALK, DLD, YY1, MAPK1, CDKN1C, GPC3, IL4I1, ITGB3, PRKAR1A, CCL2,
ERBB3, TYROBP, PIK3CG, NCR1, SNAI2, CLDN4, TYMP, DPP4, CSF1R, TRAF7, IL4, TNFRSF8, TAT, GCLC, VSIR, PLB1, EIF4G1, MINDY4, CYP19A1, CDK2AP2, CBFA2T2, BMP6, MAPK3, ABCC3, CTAG1B,
IL13RA2, FOSL1, ANXA4, FGFR1, SLC46A1, SLC7A14, TNFRSF18, PAX5, VCAN, HMGB1, F3, ABCA1, LSM1, KRT5, CD274, HGF, HOXA7, SPHK1, GPER1, HMOX1, EPO, KLHL1, HAVCR2, DDR1, FANCD2,
CHRFAM7A, ZEB2, CASR, TM7SF2, STMN1, TBXAS1, LGALS3, HIF1A, ASXL2, CALM3, NSG2, NQO1, PIK3CD, WLS, IFNA1, ALOX15, FLNB, KISS1, ANKRD1, ABCA2, FOLR2, FAP, PGR, SLC19A1, PIK3R1,
TCN2, PDGFA, FOXO1, PRAME, HTRA1, ITLN1, TRIM13, COX8A, NOD1, DVL3, GCLM, PLAT, ETFA, STAT1, PLG, METAP2, HOXB4, ESCO1, CADM1, BRCA1, AURKA, EBAG9, CCN2, USO1, CDKN1A,
SETD7, GJA1, CHEK1, MARS2, PTEN, ELAVL1, PEBP1, CFLAR, PIM1, ANGPT1, RASSF1, GATA3, HDAC9, ALOX12, EFEMP1, KIF22, MCAM, BMP2, MUC2, SCARA3, ZDHHC8, MFAP1, CEACAM7, S100A9, GADL1,
ZNRD2, GJC1, MET, PROCR, LIMS3, ASS1, ADM, F2R, CAMKMT, DKK1, NR1I3, KIT, MPHOSPH6, ALDH1A1, TSC2, MAP2K1, FOLR3, CD44, APRT, LTBP2, MMP2, MPZ, TNF, PSG2, ARHGEF7,
NOTCH1, VHL, SFRP1, ESR2, SLC29A2, ICAM1, MAPK14, CHRM3, ETS2, FGF18, SLC20A1, AHNAK, PIK3CB, CSPG4, PRKCA, HSPA4, WIF1, MRC1, MTAP, VEGFA, PIK3R2, SUB1, ACACA, S100A4, NOTCH2,
PLA2G4A, NTS, REV3L, POU1F1, CSRP3, FUT4, DCX, GLI1, MMP9, EIF4A2, WNT7A, FGF2, EFEMP2, EGFR, DCLK1, ACTB, KRT20, TNC, SOD2, TLR3, SDC1, HOXA10, RFC1, CDK2, PPP1R14A,
FGF4, WT1, ARR3, EZH2, TGFA, FGFR2, PAX8, APC, AKR1C2, TNFRSF10B, FYN, DTD1, NFE2L2, HOXA1, ADRA2B, PSD4, KRT19, SMARCB1, LIMS2, MYOG, CUL4A, FLT4, VPS51, TMED7, PCGF5,
MAPK8, CALR, PPP1R13B, CLDN3, MAPK7, FOLR1, LIAT1, ABCG2, CDKN1B, GABARAP, HDAC1, MYO18B, PDZK1IP1, AVEN, RELA, TGM2, LPAR2, RBL2, TP53, CCND1, CA9, GRN, CD276, MSH3, CALB2,
CD40, BCL2, CTLA4, ATP6V1E1, TFPI, BAK1, XRCC1, TNFSF18, TNFSF10, KITLG, ALOX5, ROCK2, NKX2-1, SELENOF, AQP1, CKAP4, BAP1, PIK3CA, SFRP4, KDR, EPOR, LTBP3, TXN, MUC16, MDM4,
SLC26A2, MYOD1, PSMD8, SLC2A1, FLT1, HOXB9, MRPL28, PTK2, HSPA5, IGF2, GDE1, KLK11, VIM, NT5E, TXNRD1, GPR42, PPRC1, MITF, IFNG, SHH, MKI67, ABCG1, GSN, TGFBI, CASP3,
XRCC3, PKN1, BRAF, EPCAM, TPBG, YAP1, MTDH, NF2, TRAP, THY1, CALM2, USE1, CEACAM5, PDGFB, EPHB4, LRRN4, MMP14, MAP2K5, NME2, TNXB, EWSR1, NLRP3, FSD1, NXT1, GABPA,
DCTN6, BST1, TTF1, CD68, SF3B6, TYMS, BMAL1, KISS1R, IL6, GLB1, JMJD6, SYCE1L, KIF25, ACKR3, CAT, MARCKSL1, DIO2, TRIP6, CD14, HAPLN1, MPST, BIRC3, NTSR1, PRRT2, PARP1,
IFNA13, SRC, BRCA2, SOCS3, TLE1, LYN, EIF4E, BRS3, EDNRA, ABCC1, SLC5A5, CD247, NAPSA, PROK1, ERBB4, CSF1, IGF1, CXCL8, BCL10, MLANA, PRB2, PDGFC, SLC6A20, BIRC5, IL1A,
CDKN2B, SPP1, UVRAG, MSLN, ABCC5, TSC1, POMC, ADA, FSD1L, SERPINE1, ADRA1A, VEGFC, EPHB2, ZEB1, SYK, HDAC2, NOS3, IGFBP2, OBP2A, PUF60, EGR1, CD70, HPSE, F8, IFNB1,
CD46, KRAS, EPHA2, ACTR1A, STAT3, ADAM10, ARHGEF3, PLXNA1, FRZB, NR1I2, SSTR4, GPC1, GPI, PPP1R12A, SGSM3, TEK, FHIT, COL11A2, SEC14L2, SLC20A2, SMO, PDGFRB, LGALS9, RPE65, XIAP,
SETD2, MTOR, TP63, IL24, MUC1, BAX, SDC2, ERBB2, PDPN, GJA5, MDK, ABCC2, MC1R, GREM1, AKR1C1, TERT, PLAU, PSMD9, LIMS4, AKR1C3, WWTR1, TWSG1, PIAS3, AXL, ESR1,
CDKN2A, PTGS2, AZIN2, COPA, ERCC1, BMS1, REN, TUSC2, AKT1, ALCAM, NXF1, IL1B, L1CAM, PRKCB, EGF, TMED7-TICAM2, PDGFD, S1PR1, E2F1, TNFRSF10A, GDF10, GSTM1, MARCHF1, SP1, XRCC6,
NOD2, POT1, ABCA8, IFI27, CXADR, CXCL10, CEACAM3, VCAM1, CD163, CD40LG, CXCR6

Set: Mesothelioma
A usually malignant and aggressive neoplasm of the mesothelium which is often associated with exposure to asbestos.. A tumor derived from mesothelial tissue (peritoneum, pleura, pericardium). It appears as broad sheets of cells, with some regions containing spindle-shaped, sarcoma-like cells and other regions showing adenomatous patterns. Pleural mesotheliomas have been linked to exposure to asbestos. (Dorland, 27th ed) (Experimental Factor Ontology, EFO_0000588)
Link: https://www.disgenet.org/browser/0/1/0/C0025500
